Organism: Homo sapiens
Source: Harmonizome dataset HMDB Metabolites of Enzymes
Set type: metabolite
Association: protein-metabolite associations by manual literature curation
Measurement: association by literature curation

Genes (108):
AGK AKAP13 ARAF ARHGAP29 ARHGAP45 ARHGEF2 ARHGEF28 AWAT1 AWAT2 BRAF CDC42BPA CDC42BPB CDC42BPG CDIPT CDS1 CDS2 CEL CHPT1 CIT DAGLA DAGLB DEF8 DGAT1 DGAT2 DGAT2L6
DGKA DGKB DGKD DGKE DGKG DGKH DGKI DGKK DGKQ GAL3ST1 GMIP KSR1 KSR2 LIPC LIPE LIPF LIPG LPL MOGAT1 MOGAT2 MOGAT3 MYO9B PCYT1A PGS1 PITPNM1
PLCB1 PLCB2 PLCB3 PLCB4 PLCD1 PLCD3 PLCD4 PLCE1 PLCG1 PLCG2 PLCH1 PLCH2 PLCZ1 PLEKHM1 PLEKHM3 PLPP1 PLPP2 PLPP3 PNLIP PNLIPRP1 PNLIPRP2 PNLIPRP3 PNPLA2 PNPLA3 PNPLA4
PRKCA PRKCB PRKCD PRKCE PRKCG PRKCH PRKCI PRKCQ PRKCZ PRKD1 PRKD2 PRKD3 RAF1 RAPGEF2 RASGRP1 RASGRP2 RASGRP4 RASSF1 ROCK1 ROCK2 SGMS1 SGMS2 SLC27A1 STAC3 TNS2
TRPC3 TRPC6 TRPC7 UNC13A UNC13B UNC13C VAV2 VAV3

Gene list: DG(22:5n6/0:0/22:6n3)
Link: http://www.hmdb.ca/metabolites/HMDB56365
